Compounds and their targets, Probes & Drugs
Organism: Homo sapiens

PD229342: MAPT (biochemical pActivity 6.6)
PD231342: MAPT (biochemical pActivity 6.6)
PD232128: MAPT (biochemical pActivity 6.6)
PD229034: MAPT (biochemical pActivity 6.6); RORC (biochemical pActivity 5.25); AMPC (biochemical pActivity 5.85)
Methoxy-X04: MAPT (biochemical pActivity 6.61); APP (biochemical pActivity 7.62)
PD231913: MAPT (biochemical pActivity 6.65); TP53 (biochemical pActivity 4.45); POLB (biochemical pActivity 4.1)
PD231716: MAPT (biochemical pActivity 6.7); RECQL (biochemical pActivity 5.4)
WAY-309675: MAPT (biochemical pActivity 6.7); SPR (biochemical pActivity 5.95)
PD231324: MAPT (biochemical pActivity 6.75)
PD231766: MAPT (biochemical pActivity 6.75)
PD233250: MAPT (biochemical pActivity 6.75)
PD227826: MAPT (biochemical pActivity 6.8); BLM (biochemical pActivity 4.4); POLB (biochemical pActivity 4.85)
PD226336: MAPT (biochemical pActivity 6.8); LMNA (biochemical pActivity 5.25); PIP4K2A (biochemical pActivity 5.9)
PD230893: MAPT (biochemical pActivity 6.85)
PD227595: MAPT (biochemical pActivity 6.85); THRB (biochemical pActivity 8.7); IMPA1 (biochemical pActivity 5.35)
PD227951: MAPT (biochemical pActivity 6.9)
PD233220: MAPT (biochemical pActivity 6.9)
PD233475: MAPT (biochemical pActivity 6.9)
Kendall's compound B: MAPT (biochemical pActivity 6.9); LMNA (biochemical pActivity 4.6); BLM (biochemical pActivity 4.05)
PD229727: MAPT (biochemical pActivity 6.95)
PD231440: MAPT (biochemical pActivity 6.95)
PD232162: MAPT (biochemical pActivity 6.95)
PD232412: MAPT (biochemical pActivity 6.95)
PD233790: MAPT (biochemical pActivity 6.95)
HNMPA: MAPT (biochemical pActivity 7.0); INSR (cellular pActivity 4.51)
PD229878: MAPT (biochemical pActivity 7.05); THRB (biochemical pActivity 4.85)
PD226295: MAPT (biochemical pActivity 7.15)
PD229204: MAPT (biochemical pActivity 7.15)
PD233326: MAPT (biochemical pActivity 7.15)
THK-523: MAPT (biochemical pActivity 7.23)
U-62066: MAPT (biochemical pActivity 7.25); ALDH1A1 (biochemical pActivity 4.47); PMP22 (biochemical pActivity 4.07)
PD229287: MAPT (biochemical pActivity 7.3)
PD227468: MAPT (biochemical pActivity 7.35)
PD234016: MAPT (biochemical pActivity 7.35); FTL (biochemical pActivity 4.75); THRB (biochemical pActivity 4.0)
PD230382: MAPT (biochemical pActivity 7.55)
WAY-276488: MAPT (biochemical pActivity 7.6)
PD233315: MAPT (biochemical pActivity 7.6)
PD228218: MAPT (biochemical pActivity 7.6); ALDH1A1 (biochemical pActivity 4.42); AMPC (biochemical pActivity 4.35)
THK-5117: MAPT (biochemical pActivity 7.98)
Izaflortaucipir: MAPT (biochemical pActivity 8.31)
